# exocytic vesicle

Organism: Homo sapiens
Source: Gene Ontology annotations
Aspect: cellular component
Evidence codes: IBA biological aspect of ancestor; IDA direct assay; IEA electronic annotation; ISS sequence or structural similarity; TAS traceable author statement

A transport vesicle that mediates transport from an intracellular compartment to the plasma membrane, and fuses with the plasma membrane to release various cargo molecules, such as proteins or hormones, by exocytosis.

Genes annotated directly (12):
- SYT10 (synaptotagmin 10): is active in, IBA | located in, ISS; IEA
- MYH10 (myosin heavy chain 10): located in, ISS; IEA
- SYTL2 (synaptotagmin like 2): is active in, IBA | located in, IDA PMID:18812475
- MYH9 (myosin heavy chain 9): located in, ISS; IEA
- RAB27A (RAB27A, member RAS oncogene family): is active in, IBA | located in, IDA PMID:17237785; IDA PMID:18812475
- IGF1 (insulin like growth factor 1): located in, ISS; IEA
- UNC13D (unc-13 homolog D): is active in, IBA | located in, IDA PMID:17237785
- NKD2 (NKD inhibitor of Wnt signaling pathway 2): located in, IDA PMID:18504258
- FURIN (furin, paired basic amino acid cleaving enzyme): located in, TAS
- ANXA13 (annexin A13): located in, ISS
- DPYSL3 (dihydropyrimidinase like 3): colocalizes with, ISS | located in, IEA
- RAB10 (RAB10, member RAS oncogene family): located in, IDA PMID:18504258

Genes annotated directly: is active in, IBA (19):
- SYTL3 (synaptotagmin like 3)
- SYT1 (synaptotagmin 1)
- RAB27B (RAB27B, member RAS oncogene family)
- SYTL5 (synaptotagmin like 5)
- SYT12 (synaptotagmin 12)
- SYT3 (synaptotagmin 3)
- SYT2 (synaptotagmin 2)
- SYT6 (synaptotagmin 6)
- SYT17 (synaptotagmin 17)
- SYT15 (synaptotagmin 15)
- SYT9 (synaptotagmin 9)
- SYT8 (synaptotagmin 8)
- SYTL4 (synaptotagmin like 4)
- SYT13 (synaptotagmin 13)
- SYT11 (synaptotagmin 11)
- SYT4 (synaptotagmin 4)
- SYT5 (synaptotagmin 5)
- SYTL1 (synaptotagmin like 1)
- SYT15B (synaptotagmin 15B)

Further genes annotated to more specific terms (244):
A8MWL6, ABCC8, ADRM1, AMPH, ANP32E, AP1B1, AP2B1, AP2M1, AP3M2, AP3S2, APBA1, APP, ARPC2, ATM, ATP2B1, ATP6AP1, ATP6AP2, ATP6V0A1, ATP6V0A4, ATP6V0C, ATP6V0E2, ATP6V1B1, ATP6V1B2, ATP6V1C1, ATP6V1D,
ATP6V1E1, ATP6V1F, ATP6V1G1, ATP6V1G2, ATP6V1G3, ATP6V1H, BACE1, BCL2L1, BDNF, BIN1, BLOC1S6, BORCS5, BRSK1, BSN, BTBD8, CACFD1, CADM1, CALM3, CBARP, CDK16, CLCN3, CLN3, CLTA, CLTB, COPS4,
COPS5, CPLX3, CTTNBP2, DGKI, DISC1, DLG2, DLG4, DMD, DMXL2, DNAJC5, DNM1L, DOC2A, DRD2, DTNBP1, DYSF, FER1L5, GABBR1, GABRA2, GIPC1, GPR151, GRIN1, GRIN2A, HAP1, HCRT, ICA1,
IQSEC1, KCNK9, KIF1B, KIRREL3, LAMP1, LAMP5, LGI3, LRRK2, MCTP1, MCTP2, MFF, MME, MT3, MTMR2, MYOF, NAPA, NCSTN, NDEL1, NGF, NTF3, NTF4, OPRD1, OPRK1, OTOF, PARK7,
PENK, PHAF1, PHF24, PICALM, PICK1, PPFIA2, PPT1, PRKN, PRRT1, PRRT2, PSEN1, PSEN2, PSMA1, PSMA2, PSMA3, PSMA4, PSMA5, PSMA6, PSMA7, PSMB1, PSMB2, PSMB3, PSMB4, PSMB5, PSMB6,
PSMB7, PSMC1, PSMC2, PSMC3, PSMC4, PSMC5, PSMC6, PSMD1, PSMD11, PSMD12, PSMD13, PSMD14, PSMD2, PSMD3, PSMD4, PSMD6, PSMD7, PSMD8, PTPRN2, PTPRS, RAB11A, RAB11B, RAB26, RAB3A, RAB3B,
RAB3C, RAB3D, RAB5A, RAB5B, RAB5C, RAB6A, RABAC1, RAC1, RNF112, ROGDI, RPH3A, SCAMP1, SCAMP5, SEM1, SEMA4C, SEPTIN1, SEPTIN4, SEPTIN5, SEPTIN6, SEPTIN8, SLC17A5, SLC17A6, SLC17A7, SLC17A8, SLC18A1,
SLC18A2, SLC18A3, SLC18B1, SLC2A8, SLC30A3, SLC32A1, SLC35D3, SLC35F1, SLC35G2, SLC40A1, SLC4A8, SLC5A7, SLC6A17, SLC6A2, SLC6A9, SLC9B2, SNAP25, SNAP91, SNAPIN, SNCA, SNCAIP, STON1, STON2, STX10, STX12,
STX16, STX1A, STX1B, STX6, STX7, STXBP5, SV2A, SV2B, SV2C, SVOP, SYN1, SYN2, SYN3, SYNDIG1, SYNGR1, SYNGR2, SYNGR3, SYNGR4, SYNPR, SYP, SYPL1, SYPL2, SYT7, TAFA4, TH,
TMED9, TMEM163, TMEM230, TOR1A, TPRG1L, TRAPPC4, TRIM9, TSNARE1, UBE3A, UNC13A, UNC13B, UNC13C, VAMP1, VAMP2, VPS45, VTI1A, VTI1B, WFS1, ZNRF1

Identifier: GO:0070382
Synonyms: exocytic constitutive secretory pathway transport vesicle; exocytotic vesicle
Parent terms: is a transport vesicle; is a secretory vesicle
Child terms with annotated genes: synaptic vesicle (253); endosome to plasma membrane transport vesicle (3); exocytic vesicle membrane (141)
